Organism: Homo sapiens
Source: ChEA3 tissue library, heart
Content: genes co-expressed with the factor in samples of this tissue

Co-expressed genes (300):
PATE4 AC024067.1 RP11-571F15.2 TPM3P1 RPL5P14 CFL1P3 UGT1A1 RP11-287J9.1 AIG1P1 AOX2P KLKP1 RP11-203L2.3 CCDC83 MGAT4EP RP11-383J24.2 HDAC1P2 AC004076.7 GPR52 CTC-470E21.1 GTF3AP2 RPL17P17 KCNRG MTND2P23 OCLM AC090602.2
RP11-320P11.1 TMC2 RP11-52I18.1 RP11-175B9.3 CACYBPP1 RPL7L1P10 RP11-300D11.3 CLEC2D DNAH11 EDDM3B RP11-157F20.1 COX6CP13 SUCLG2P4 TIGD1 PRMT1P1 CYCSP4 RPL5P1 ABCC13 DELEC1 RP11-274J7.3 OFD1P17 RPL36AP41 RP11-203I2.2 BTF3L4P4 CTD-2290C23.2
HNRNPRP1 IRF5P1 RP11-119H12.4 RP11-257K9.8 RP11-21M7.2 RP11-93L14.1 QRSL1P3 SHC4 PABPC1P11 PHB1P2 NANOGP5 KARS1P1 APOBEC4 H1-1 RP11-10L12.2 RP11-793H13.12 CCDC30 RP11-820K3.2 SSX7 RP11-342L8.2 RP11-8L18.2 CTD-2194F4.2 CHP2 IFNW1 NDUFA5P2
RP11-797J4.1 ERVW-1 C4BPB EIF2S2P5 BRD7P4 VDAC2P2 FBXW12 MTRFR SLC22A25 MTCYBP14 EPS15P1 AP000687.1 CCDC122 CYB5R5 TAS2R15P FBXO15 RP11-927P21.12 AKR1B15 CTCFL RP11-193I22.2 RP1L1 KYNU INSL4 EDDM3A RP11-407P18.1
PSMD10P1 FADS6 RPL7P26 AC003989.3 SF3A3P1 AL023806.1 CCDC169 ANKUB1 TTC34 RP11-312B8.2 UTS2B CTD-2017C7.3 ANKLE1 PHB1P6 IQCF3 CTA-331F8.1 PPIAL4G POTEC RPL13P4 RPS26P21 CTD-2262B20.1 GCSAML AC005105.2 SPATA6L CFAP221
RP11-21G15.1 ZC3H11D PAPOLB RP11-592N21.1 CLDN20 LSM3P4 RP11-254B13.4 SPATA12 RP11-521A24.1 HNRNPA1P54 FNDC9 DDX18P1 TAS2R18P RP1-76C18.1 IYD RP11-10L12.1 MAPK6P3 RP11-2J18.1 ARL17A CTD-2179L22.1 RP11-616K22.1 LRRC53 SRMP2 STK33 CHRM5
ARGFXP2 CSMD3 RP11-263K4.1 IGFL3 OMG RPS2P44 AP000857.2 RPL7P11 RP11-328C8.2 GSTO2 POU5F2 RP11-216N14.7 RP11-82O19.2 GPR18 RPS6P2 INTU RP3-525L6.2 RP4-728D4.3 RP11-108A14.2 RP11-453N18.1 RP11-93M12.1 LRRTM3 RP11-420A21.1 NPAP1 NXNL2
MTRNR2L8 EPPIN RP11-330C7.3 BTBD18 LHFPL5 RP11-169L17.3 KCTD9P4 RP11-415D17.1 COX5BP3 RP11-454F8.2 RP11-73M18.11 COX6CP10 RAB5CP1 RP11-393I2.2 HSPD1P11 HELB RP11-235P11.1 DDTP1 RP11-95I19.2 PDLIM1P4 RP11-311B14.1 RP11-73E6.2 KLRD1 RP11-477L16.2 AC104978.1
RPL12P11 RP11-188C12.2 ITK XRCC2 CTD-2270N23.1 CFAP144P1 MRPS36P4 RP11-491H9.3 APOL4 GAPDHP55 LINC02898 SETP12 ZNF660 C8orf34 AC021876.4 CCDC144BP NANOGP4 LCLAT1 SAMM50P1 MSH5 MDM4 YBX1P7 KIR3DX1 RPL12P24 RNGTTP1
GAPDHP33 CTD-2062A1.2 RANBP17 KIAA0825 SHISA9 KNOP1P2 RAB11FIP1P1 LRRC18 RP11-455G16.1 LECT2 COQ10BP2 RPL5P4 PTPN2P1 RP11-697H9.5 AC009967.3 PAICSP1 RP11-687F6.4 DLG2 RP6-127F18.2 EFCAB5 ALG3P1 AC124914.3 AC003989.4 DCP1B RP11-667M19.9
BANF1P4 KB-1907C4.2 SLC2A3P4 MAK LYG2 AC121251.1 IGFL4 TAS2R30 RP11-151F5.2 PZP KRT17P7 TAMM41 TAS2R40 AC013429.5 RP11-57C19.6 C2orf81 SPDYE21 RP11-343H5.4 RUNX1T1 RP11-17P16.2 DNAJC19P5 RP11-241J12.1 RDH16 REL RPL18AP7
SEPTIN7P1 AC140076.1 MBD5 AC006994.1 CCDC160 RP11-529H22.1 RP4-814D15.1 RP11-561O4.1 CBX3P3 AC019070.1 AC000367.1 PRSS48 PDE6A AP004289.2 MROH7 METTL21AP1 AIMP1P1 RP11-329J18.4 SOX5 MARK3P1 RP11-539G18.1 FCRL5 TPH2 KB-1205A7.1 NOPCHAP1

Transcription factor: RAX2 (retina and anterior neural fold homeobox 2)
